Gene list: Prostate gland_CT1_basal epithelia
Species: Homo sapiens
Database: Harmonizome dataset HuBMAP ASCT+B Augmented with RNA-seq Coexpression
Set type: cell type
Association: gene-cell type associations from curated genetic association studies
Measurement: association by various assays and literature curation

Genes (11):
CLCA2 KRT14 KRT16 KRT17 KRT5 KRT6A KRT6B KRT6C S100A2 SERPINB13 SPRR1B
